GO term: TAP binding
Organism: Homo sapiens
Source: Gene Ontology annotations
Aspect: molecular function
Evidence codes: IDA direct assay
Binding to TAP protein, transporter associated with antigen processing protein. TAP protein is a heterodimeric peptide transporter consisting of the subunits TAP1 and TAP2.
Identifier: GO:0046977
Parent terms: is a protein binding
Child terms with annotated genes: TAP1 binding (4); TAP2 binding (3)

Genes annotated directly (3):
- HLA-C (major histocompatibility complex, class I, C): enables, IDA (occurs in endoplasmic reticulum) PMID:8617941; IDA PMID:8805302
- HLA-A (major histocompatibility complex, class I, A): enables, IDA (occurs in endoplasmic reticulum) PMID:8617941; IDA PMID:8805302
- HLA-B (major histocompatibility complex, class I, B): enables, IDA (occurs in endoplasmic reticulum) PMID:8617941

Shown not to apply (1):
- HLA-B : enables, IDA PMID:8617941

Further genes annotated to more specific terms (4):
- HLA-F (major histocompatibility complex, class I, F)
- TAP1 (transporter 1, ATP binding cassette subfamily B member)
- TAP2 (transporter 2, ATP binding cassette subfamily B member)
- TAPBP (TAP binding protein)
